Organism: Homo sapiens
Source: Enrichr library Jensen COMPARTMENTS
Set type: proteins located in a subcellular compartment
Resource: http://compartments.jensenlab.org/

Genes (34):
- ARSD (arylsulfatase D)
- ATOX1 (antioxidant 1 copper chaperone)
- ATP7A (ATPase copper transporting alpha)
- ATP7B (ATPase copper transporting beta)
- CHCHD7 (coiled-coil-helix-coiled-coil-helix domain containing 7)
- COA5 (cytochrome c oxidase assembly factor 5)
- COA6 (cytochrome c oxidase assembly factor 6)
- COPA (coat protein complex I subunit alpha)
- COPZ1 (coat protein complex I subunit zeta 1)
- COX11 (cytochrome c oxidase copper chaperone COX11)
- COX17 (cytochrome c oxidase copper chaperone COX17)
- COX19 (cytochrome c oxidase assembly factor COX19)
- COX20 (cytochrome c oxidase assembly factor COX20)
- COX4I1 (cytochrome c oxidase subunit 4I1)
- COX4I2 (cytochrome c oxidase subunit 4I2)
- COX6B1 (cytochrome c oxidase subunit 6B1)
- FES (FES proto-oncogene, tyrosine kinase)
- FICD (FIC domain protein adenylyltransferase)
- GLRX (glutaredoxin)
- ISCU (iron-sulfur cluster assembly enzyme)
- MAGEA3 (MAGE family member A3)
- MT1A (metallothionein 1A)
- PRPF40A (pre-mRNA processing factor 40A)
- PRPF40B (pre-mRNA processing factor 40B)
- SCO1 (synthesis of cytochrome C oxidase 1)
- SCO2 (synthesis of cytochrome C oxidase 2)
- SETD2 (SET domain containing 2, histone lysine methyltransferase)
- SLC11A1 (solute carrier family 11 member 1)
- SLC13A4 (solute carrier family 13 member 4)
- SLC31A2 (solute carrier family 31 member 2)
- SLC39A5 (solute carrier family 39 member 5)
- SURF1 (SURF1 cytochrome c oxidase assembly factor)
- TFF3 (trefoil factor 3)
- TRHR (thyrotropin releasing hormone receptor)

Gene set: Metallochaperone complex
